cell projection
Candida albicans SC5314, Gene Ontology annotations

A prolongation or process extending from a cell, e.g. a flagellum or axon.

Identifier: GO:0042995
Synonyms: cellular projection
Parent terms: is a cellular anatomical structure
Child terms with annotated genes: plasma membrane bounded cell projection (38)
Aspect: cellular component
Evidence codes: IBA biological aspect of ancestor

Genes annotated directly (2):
- RAC1 (Rho family GTPase): is active in, IBA
- TEP1 (putative phosphatidylinositol-3,4,5-trisphosphate 3-phosphatase): is active in, IBA

Further genes annotated to more specific terms (38):
BNR1, ACF2, FUS1, RAS1, ARC15, CAALFM_C108840WA, RVS161, FIG1, CAALFM_C401950WA, CDC12, ENG1, ACT1, CAALFM_C106320WA, MYO5, BEM1, TPM2, SPA2, CAALFM_C600260WA, XOG1, HWP1, TUB4, CDC10, RVS167, PRM1, RVS162,
CRN1, CAALFM_C114060WA, MYO2, SLM2, CSC25, GSC1, PFY1, WAL1, CDC24, CAALFM_C207640WA, KAR9, BNI1, HOF1
